MITF-SOX10
Homo sapiens, LncTarD

Negatively regulated targets (1):
- DIRC3 (disrupted in renal carcinoma 3): Melanoma, transcriptional regulation, cell proliferation(+);cell invasion(+);cell metastasis(+); PMID 31881017
